# abnormal protein localization to cell cortex of cell tip during vegetative growth

Organism: Schizosaccharomyces pombe
Source: PomBase single-locus phenotype annotations

A cell phenotype observed in the vegetative growth phase of the life cycle in which the localization of a protein to the cell cortex of one or both cell tips is abnormal.

Genes whose perturbation gives this phenotype (1):
- tea4 (tip elongation aberrant protein Tea4): tea4-F237A (amino_acid_mutation, Not assayed or wild type, microscopy) PMID:17895368; tea4-V235A (amino_acid_mutation, Not assayed or wild type, microscopy) PMID:17895368; tea4delta (deletion, microscopy) PMID:17895368

Further genes annotated to more specific terms (18):
tip1, apm1, rga6, efr3, kin1, pom1, mid1, tea1, nda3, tea3, fic1, orb6, mod5, rga4, dis2, rgf1, scd1, cdc15

Identifier: FYPO:0006875
Synonyms: abnormal protein localisation to cell cortex of cell tip during vegetative growth; abnormal protein localization to cell cortex of cell end during vegetative growth; abnormal protein localization to cell tip cortex during vegetative growth
Parent terms: is a abnormal protein localization to cell tip during vegetative growth; is a abnormal protein localization to cell cortex
Child terms with annotated genes: decreased protein localization to cell cortex of cell tip during vegetative growth (15); abolished protein localization to cell cortex of cell tip during mitotic interphase (1); increased protein localization to cell cortex of cell tip during vegetative growth (2)
